NHLH1 (nescient helix-loop-helix 1)
Homo sapiens, ChEA3 tissue library, other lower GI

Content: genes co-expressed with the factor in samples of this tissue

Co-expressed genes (300):
KCNK9, AC005017.2, RPL23AP88, RP1-3E10.2, RPL18AP2, CYCSP44, RP11-382N13.6, RP11-371E8.2, VN1R104P, MTND1P17, METTL8P1, GRPEL2P2, OR5BJ1P, RNF7P1, KRTAP3-1, TRBV2, KRT8P26, AC007238.1, RPS26P55, CTD-2045M21.1, SDCBPP1, DEFB4A, CPA5, RP11-216L13.16, AC073264.10,
MMP20, RP11-861E21.3, RPL7L1P3, TRPC5, STRCP1, WI2-89927D4.1, RP11-262M14.2, RP11-462D18.2, CTC-398G3.6, BTBD10P2, RASGEF1C, HNRNPMP1, MCHR1, RP11-108K14.8, RPS24P6, TCP11X1, TCP11X2, AC023491.2, RP11-435F17.1, AC002075.4, SRPK2P1, RP11-311D14.1, MTND5P2, RP11-715G15.2, RP11-611O2.2,
DNAJA1P2, NANOGP7, DYNLL1P4, RPL7AP65, RP4-764D2.1, CXorf58, SLC22A13, USP12PX, RGPD4, EEF1E1-BLOC1S5, MTCYBP7, RP11-349G13.1, RP11-667M19.5, ATF4P4, BEST3, GSTA8P, RP11-448N3.1, OR7E100P, OR7E108P, RP11-613C6.4, AC002486.2, VCX3B, RP11-472F14.4, RP11-745A24.2, BIRC7,
SMPD4P1, SLC35G5, SUDS3P1, RP4-673D20.6, SAA1, MTCO1P15, AC009961.2, RP11-478C1.8, CH17-184J24.1, PPP1R14BP2, SFTPD, CTC-421K24.1, RP5-878I13.1, CDK4P1, POLR2J2, ST13P2, DDO, FKBP1B, TTLL6, VPS37C, LY6G6E, RP11-9D8.1, RP11-440K22.1, HTATIP2, RP11-82O19.2,
TERF1P4, RP11-507E23.1, GGT2P, TFAP2E, AC254995.1, RP11-24M17.5, AC019050.1, OR10A4, RPL12P39, ABC13-47488600E17.1, AGGF1P1, AC255093.2, MTCO1P18, ARL4AP2, RP11-9L18.2, PCSK4, GOT1, KRTAP5-9, TAS1R1, ACCSL, OR3A3, RP11-844G16.1, RPL29P3, F8A3, RP9,
ABCC3, AC007325.1, RP11-428G5.7, FRAT1, RP11-101E5.7, PPIAP23, THRAP3P1, RP11-158N24.1, TUBB8P9, CLUHP4, SLC22A14, RPS4XP8, AC007389.2, IPPKP1, CYP4F60P, PLAAT2, PABPN1L, RPL7P51, MARK2P4, RP11-598F17.2, HTR1D, PAEP, RP11-47G4.1, NIM1K, PPIAL4A,
GGN, GPR26, RPL17P17, MTND2P32, TMEM125, RP11-329A14.1, RP11-719K4.3, TACSTD2, RP11-157B13.13, RP11-157B13.3, AC016772.4, NAPSA, SAA4, OR2R1P, HABP2, YWHAZP6, ACAD10, CDC42P3, HNRNPDLP2, CHMP4C, DUSP22, FAHD2P1, UBE2MP1, DAQB-331I12.15, CPNE6,
PSME3, HNRNPA1P11, AC016716.1, RNPEP, SLC6A12, PKMP5, RP11-460E7.8, OR2I1, SLC6A13, Z69890.1, ATP5MC1P5, MB, RP11-529K1.3, ZNF402P, TMCO4, TNFRSF12A, CTD-2102P23.1, CCNP, DUX4L34, IRF2, MIGA2, AP000322.53, CH507-396I9.3, PGK1P2, LDHD,
AKR7A3, GLOD5, TRAF4, WBP1LP2, GGTLC3, AC013268.3, RPL9P32, TPRG1L, RPS26P3, SERPINA12, RP13-279N23.2, ACBD4, GAPDHP47, BCL2L1, RP11-927P21.4, DGAT2L7P, BAIAP2L2, HLA-DMA, SEC11B, FXYD2, DAP, SLC27A4, CYSTM1, SLC25A47, HSPA9P1,
CCDC92, AKR1C3, ZNF213, ABTB2, LTK, SDCBP2, TIGD3, SDHB, LHX2, GEMIN8P4, GOLGA8O, XXBAC-B444P24.10, TMEM89, BAK1, ANKRD30A, SZRD1, PEPD, SGK2, AKR1C2, SPEM1, SLURP1, CDKN1A, MTND4LP1, RNF39, MIR1199,
CRACDL, SLC8B1, EPHX3, NOS1AP, CBR1, CEACAM18, SCAMP2, KRT78, HMGB1P26, CYP2D6, AC007237.2, S100A14, RP11-779O18.2, SFTPC, RP11-267J23.4, IGSF23, RBP3, RPL30P10, C11orf86, B3GNT8, SPRN, PPP4C, TTC7A, RAB35, SHB,
OSGIN1, BPIFA1, SPRR3, RP11-925D8.1, NR5A1, AC026150.6, CATSPER3, CLDN14, LURAP1L, NADK, DHDH, CRNN, ZBTB7B, CYP11B1, DBNDD2, SIGLEC12, RETREG2, WDR49, MT-ND1, RBP5, MTCO3P27, GADD45A, ERP27, RP11-342F17.2, MTND6P19
